# inflammatory bowel disease 17

Organism: Mus musculus
Source: Alliance of Genome Resources disease annotations
Evidence codes: IEA electronic annotation

An inflammatory bowel disease that has material basis in variation in the IL23R gene on chromosome 1p31.3.

Associated genes (1):
- Il23r (interleukin 23 receptor): implicated via orthology, IEA based on IL23R (Hsa)

Identifier: DOID:0110883
Synonyms: IBD17
Parent terms: is a monogenic disease; is a inflammatory bowel disease
